Organism: Homo sapiens
Source: Enrichr library Rummagene signatures
Set type: gene sets mined from supplementary tables of open-access papers
Resource: https://rummagene.com/

Labelled down (747):
SLC36A2, P2RY12, ALPK3, DPT, VGLL2, MAMDC2, G0S2, HOXA6, STON1, EDN3, PDZD2, MYH1, CLIC5, SCTR, SMIM10L2B, CMYA5, HSPB6, HOXA4, CPM, HBD, MYL11, LPL, APOLD1, ASPNAT, SFTPB,
AQP7B, MYOD1, IGSF10, NOS1, GCOM1, HCAR3, ABI3BP, SYNE3, SLC2A4, SLC27A6, CMA1, PCOLCE2, MYOZ1, GPRASP1, OTC, ERICH4, HAS1, LILRB2, CLDN8, FAM13C, CLEC3B, SMIM10L2A, MATN2, HBB, AGBL1,
ATP2A1, AK5, CIDEA, CES1P1, TWIST2, SLC29A4, ABRA, DTX1, XIRP1, TACR1, NOTO, FLNC, SPHKAP, PDE11A, HRC, XIRP2, CPA1, CLCA4, HJV, ANKRD1, ATP1B4, MTURN, IGFBP6, UGT2B11, TNMD,
DACT2, GALNT15, CLDN11, NIPSNAP3A, CLMP, SOD3, CD300LG, RBP7, CLEC4G, IL17B, ABCB5, PROX1, LILRA4, HSD17B13, ANGPTL8, C1QTNF9B, LRRN4CL, CDH20, GNG2, PF4V1, RSPO3, CKMT2, CAPZA3, TMEM37, ACTN3,
SMTNL1, LILRA6, SPTB, TRPM3, GABRG1, SAA2, LMOD1, ASB15, ANKRD2, CNTFR, C6, TPPP2, CNTNAP3B, PDE3B, SORBS1, ANK2, C1QTNF7, NAALAD2, LIFR, KLHL30, KLHL13, EPHB1, DEPP1, GPBAR1, ASB12,
ATF3, GADL1, LILRB5, FZD4, KL, CA4, CCL21, NIPSNAP3B, FAM47E-STBD1, ASB11, NMRK2, TECRL, LDB2, CLDN5, TRIM54, FAM228A, SIK2, RELN, RDH5, CALB2, AADAC, SAA4, SMPX, ADIPOQ, LMX1A,
UGT2B4, TF, PRELP, NWD2, CACNA1S, LILRA3, GALR1, TYRO3, SLC4A1, NR4A3, DST, DBX2, TCEAL5, GPAM, CLXN, AKR1C2, ALDH2, HEPACAM, ADGRG4, LHCGR, CADM3, GDA, CD34, KLHL40, CIDEC,
CHST9, AKR1C4, LMOD2, STX11, NR3C2, AKAP6, PKD1L2, SGCG, EBF1, NPR1, FGF1, RHOXF1, RYR3, PTGFR, SOX17, SCN2B, RERGL, NMUR1, COL25A1, COX6A2, SLC25A34, KY, DDR2, BHMT2, LILRA2,
PGA5, ESR2, NKAPL, TMC2, MLIP, TRIM63, SLC14A2, TIMP4, HAS3, LEP, OVCH2, CASQ2, THRSP, FEZF2, ENAM, PIGR, VIT, MMD, SEMA3G, HMCN2, SPRR2G, KCNA1, KLF4, TNNC2, JPH2,
KIAA0408, MRAP, ACTN2, KCNA2, GPLD1, FNDC5, GSTM5, CCL24, KLHL33, MRLN, EGR1, CXCL3, MYOCD, RNF150, PLSCR4, USP44, NPY2R, HSD11B1, GRIA4, ASB10, PPP1R14A, FBXO40, GNAL, MSS51, WDR86,
LRRC2, ATP1A2, METTL21C, EPB42, HSPB7, ADH1B, CXCL2, ZFP36, ACVR1C, NSG1, CHL1, MYOM3, SLC7A10, ABCA8, FMO2, SCN4B, MOGAT1, MS4A6E, LRRC38, LHFPL6, FABP9, CHRDL1, RNF186, CRHBP, PPBP,
DSC1, MMP27, SLC8A3, TMEM178A, P2RX6, ABCC9, FBP2, ADAMTS5, SGCA, NT5C1A, MYBPC1, HSPB3, TMTC1, EBF3, CNN1, MFAP4, FAM47E, CHRND, XPNPEP2, ITM2A, MICU3, ADRB3, ASB4, HBE1, BMP3,
FHL5, HPSE2, PRRG3, CNKSR2, CDH12, FAM13A, TNNT3, LMOD3, SRPX, PLXNA4, GRIN2B, LGI4, FAM107A, NRG2, PKHD1L1, ZBTB16, ALAS2, ASB5, SYPL2, CAPN3, MYH2, SPRR2D, IGF1, TMEM132C, ALDH1A2,
SEMA3D, GPR42, NTRK2, CAPN11, RGS6, SMIM10, SPRR2B, ACADL, LCN6, SCN3B, OXTR, FAM162B, PAMR1, HBA1, SVEP1, MTCL3, MYBPH, TTN, AQP1, CTNNA3, SCN2A, AKAP12, SCN11A, ANGPT1, CCDC141,
OGN, HHATL, MS4A6A, APOB, PID1, TNXA, MYOT, ALDH1L1, MYZAP, MYO18B, AVPR2, COL6A6, SRL, PENK, SGK2, CSF3, FAM110D, ANKRD29, CAV3, TNXB, PER1, NRG1, CNTNAP3C, SLC19A3, RBFOX1,
SYN2, PDE1C, ACTA1, UGT2B28, CPED1, MUSTN1, FAM89A, ABCD2, TNNC1, IRX6, SPRY2, FITM1, APCDD1, SHE, SLC16A12, ITLN2, AADACL3, BTNL9, FSD2, LYVE1, NEB, GHR, SULT1C3, HS3ST4, PF4,
ACACB, MYOC, PGAP4, LEPR, LRRC3B, PPP1R3A, HIF3A, EBF2, PDK4, ADCYAP1R1, CCL28, SPX, ALDH1A1, CDKN1C, EGR3, TMEFF2, TMEM100, CACHD1, KCNMB1, FABP4, FOSB, CDO1, DGAT2, MYL3, MYPN,
CX3CL1, NTF4, CYP1A2, MYOG, PALM2AKAP2, KLHL31, ALX4, PLN, PALMD, SCGB1A1, GFRA2, MCAM, KIT, LVRN, SFRP1, HOXA2, DPP6, TGFBR3, SPRR2E, ECRG4, RPE65, CD36, CABP1, CRB2, IQSEC3,
ACSM5, SERTM1, UGT2B17, SCN5A, UGT2B15, GDF10, PPP1R1A, COL17A1, LIPE, GSN, HLF, AQP4, SLN, PRG4, CEBPA, AKR1C3, SYNM, SCN3A, SAMD5, SCN4A, SCN9A, RBMS3, PRKAR2B, CACNG2, PREX2,
GPX3, DMD, CCDC69, PLCZ1, OR2L13, MMRN1, C2CD4B, FOS, SYNPO2, DHRS7C, CXCL1, DOCK11, ABCA9, NDRG2, GPR146, AKR1C1, ACKR5, ADRA1A, FGF2, ANKRD53, ITPRIPL1, TRHDE, AOC3, MYL1, MYADML2,
ANGPTL1, RXRG, ENPP2, CCDC178, ANGPTL7, LDB3, CLCN1, DNASE1L3, YIPF7, SGCZ, MEOX2, POLR2M, RGS7BP, MRAS, PAK5, PLIN4, TRPM1, CAVIN2, BMX, SLC16A7, CYP1A1, MYLK, DUSP26, TNS1, PLIN1,
SPRR2A, CLDN19, TNNI2, MME, MEDAG, KLHL29, IL6, SULT1C4, HOXA5, PI16, PFKFB1, HCAR2, PGM5, MYH11, TSLP, DIPK2B, PLAAT5, ECM2, CPA2, CRYAB, KCNB1, MGLL, EGR2, KCNA4, GLDN,
DLGAP2, URAD, GMNC, ANGPT4, FREM1, TCEAL3, PLPPR1, APOBEC2, ADAMTS1, VEGFD, CD209, CFL2, GLYAT, EDNRB, MYH7, ANXA1, CES1, KCNA7, SLCO1A2, TRDN, KCNE1, PIK3C2G, DUSP29, PAPPA2, STAB2,
BMPER, MLXIPL, GPIHBP1, UTS2B, GPC3, CCDC3, GPR17, GGTA1, CNTNAP3, KCNJ16, MEOX1, GYS2, C1QTNF9, ITIH5, SLC7A3, MYOM1, KCNIP2, SLC7A14, GLP2R, GFAP, TMEM255A, TMEM220, PTH1R, GIPC2, CAV1,
CAV2, NXNL1, LILRB1, RBP4, TMOD1, STARD9, MYLK2, LSMEM2, PGA3, SCARA5, CSRNP3, CKM, SAA1, ENO3, B3GALT1, TMEM252, BMP2, ABCA6, GSTM1, CASQ1, CASP12, SMYD1, PYGM, TCEAL7, HBA2,
GNG11, GPD1, ADGRD1, OSTN, KLF14, ADAM33, PCK1, UGT2B10, ADGRL3, TSHZ2, AGMO, MYOZ2, CFD, DCT, TBX15, ADH1C, DENND2A, DMRT2, MYH6, PPP1R12B, PPP1R27, LRRN3, FAM149A, ACSL1, MYBPC2,
PHYHIP, SLIT3, CA3, CAMK2A, ART1, ACTC1, S100B, CAVIN4, DMGDH, JAM2, SPRR2F, STON1-GTF2A1L, PLCXD3, OR10A6, AOX1, NNAT, KLHL41, DES, CSRP3, GNAI1, COX7A1, SEL1L2, RYR1, AMPD1, AQP7P3,
UGT2B7, TNNI1, FFAR3, KLF15, CREB5, MYOM2, ADRB2, TSPAN7, TP63, PGA4, PPARG, PLAC9, ADH4, VWF, UNC45B, MRGPRX3, MYL2, MYF6, TRARG1, INSYN2B, MRGPRX2, RPL3L, AQP7, KLB, LILRA1,
PDE2A, F10, PRRT4, NRN1, ATOH8, GABRE, PAQR9, ITIH2, HTR2A, ISM1, PAK3, INMT, ASPA, FXYD1, LRRC39, AOC2, NLGN1, ELANE, MASP1, PTN, HSPB2, FAT2, CORO2B, ITGA7, FHL1,
SLC22A3, SLC17A7, ENTREP1, MB, ARHGAP20, ITLN1, TCAP, MOCS1, ADH1A, WASF3, TGFBR2, SLC22A12, SMCO1, NRAP, CYP26B1, PDLIM3, MAB21L1, MAOA, TEX26, IL33, LGALS12, MTARC1

Gene set: PMC6599314-12935 2019 884 MOESM1 ESM.xlsx-Sheet1-N T-down
Study: PMC6599314
